Set: ddr1
Species: Homo sapiens
Database: Harmonizome dataset GeneRIF Biological Term Annotations
Description: discoidin domain receptor tyrosine kinase 1. Receptor tyrosine kinases play a key role in the communication of cells with their microenvironment. These kinases are involved in the regulation of cell growth, differentiation and metabolism. The protein encoded by this gene belongs to a subfamily of tyrosine kinase receptors with homology to Dictyostelium discoideum protein discoidin I in their extracellular domain, and that are activated by various types of collagen. Expression of this protein is restricted to epithelial cells, particularly in the kidney, lung, gastrointestinal tract, and brain. In addition, it has been shown to be significantly overexpressed in several human tumors. Alternatively spliced transcript variants encoding different isoforms have been described for this gene. [provided by RefSeq, Feb 2011] (NCBI Entrez Gene Database, 780)
Set type: biological term
Association: gene-biological term associations from literature-supported statements describing functions of genes
Measurement: association by literature curation

Genes (17):
PPP1R1B, DDR2, CDH1, TP53, PARD6A, SRC, MYH9, CLDN3, DDR1, PODXL, MMP2, EPCAM, NOTCH1, CCN3, PARD3, MMP9, MIR199B
